Organism: Homo sapiens
Source: miEAA, NPInter precursor

microRNAs (9):
- hsa-mir-421
- hsa-mir-148a
- hsa-mir-30c-1
- hsa-mir-148b
- hsa-mir-6766
- hsa-mir-6807
- hsa-mir-29c
- hsa-mir-107
- hsa-mir-181d

microRNA set: SORBS2
